Breast_BernardPierrot_74genes
Homo sapiens, GeneSigDB

Table 2a. Genes down-regulated following PPAPDC1B shRNA treatment

Tissue: Breast
Study organism: Human
Platform: affy_U133Plus2
Source paper: PMID 18757432, Table2a1

Genes (59):
PRLR, NSF, TGFBI, SCAMP1, KIF5C, SUSD4, HSD17B1, IGFBP5, AP3M2, ITGAL, CALM1, PRR7, PTPRG, PROSER2, CRIM1, STC2, SH3BGRL2, SERPINA1, SYT15, TMCC1, TFF3, SPRED2, PLCE1, IFT122, RCAN1,
RHOF, ZNF703, HDAC4, SEL1L3, MAPKAPK3, RAP1GAP, KCNK5, DPY19L3, PLPP5, SYT13, STC1, SH3BP2, RARA, NAV1, GATAD2A, GLDC, IL17D, FBXO32, GSTM4, MXI1, MACC1, HIP1, PPARA, TBC1D2, GPR153,
THBS1, FGFR2, ADD3, MT1X, CISH, POLR2E, ACOT6, ZMIZ1, IL6ST
